Organism: Homo sapiens
Source: Enrichr library GeneSigDB
Set type: gene signatures transcribed from tables of published papers
Resource: https://pubmed.ncbi.nlm.nih.gov/22110038/

Genes (19):
AC010619.1 AC010724.3 B2M CTD-2192J16.15 RACK1 RP11-175B9.3 RP11-478C6.4 RP4-613A2.3 RPL28 RPL8 RPLP1 RPS16 RPS18 RPS19 RPS23 RPS4X SNORA64 SNORD35 SNOU54

Gene list: 17989719-SuppTableS3
Study: PMID:17989719
